# HL60-haematopoietic and lymphoid tissue

Organism: Homo sapiens
Source: Enrichr library Achilles fitness
Set type: genes whose shRNA knockdown changes the fitness of a cancer cell line more than in other lines
Resource: http://www.broadinstitute.org/achilles

Fitness increased (295):
AADAC, ABHD11, ABHD14A, ACAT2, ACVRL1, ADCYAP1R1, ADGRL2, ADIPOR2, ADPRM, AK3, ALDH8A1, ANAPC5, ARF4, ARHGEF25, ARL9, ARPIN-AP3S2, ATP1B1, ATRX, ATXN7, AUP1, BAZ2B, BCL2L1, BTG2, C17orf75, CABP1,
CALML4, CBR1, CCL26, CD47, CD79A, CD96, CDH3, CEACAM22P, CHAF1A, CHRNA1, CHRNB1, CHST1, CLDN14, CLDN18, CNGA3, COG2, COL8A1, COPS2, CPPED1, CRP, CRYBB2, CUL1, CXCL11, CYP21A1P, CYP21A2,
DCTN1, DDB1, DDX17, DDX18, DHX15, DICER1, DNAI7, DNM1L, DPP7, DUS3L, EED, EFCAB3, EFTUD2, EID2, EIF3E, EIF3F, EIF3H, EIF4A1, EIF5AL1, ELAVL2, ENPP2, EPM2A, ERBB2, ERCC1, ERCC8,
F11R, FBN2, FIP1L1, FRAS1, FZD3, FZD8, GALK2, GATA6, GATAD1, GBX2, GGPS1, GLYCTK, GMIP, GPN3, GPX3, GRHL2, GTF2A1L, GTF2H2, GTF2H2B, GTF2H2C, GTF2H2C_2, GTPBP4, GTSE1, H3C7, HBG1,
HCCS, HDAC7, HEXD-IT1, HIF1A, HLA-DPA1, HNRNPC, HOXD13, HPS6, HRH2, HSD11B2, HSDL1, IGBP1, IGBP1P1, IGF2, IL10RB, IL27RA, INHBA, INSRR, INTS3, KCMF1, KCNA6, KCNJ6, KCNJ8, KIR2DS4, LAMP2,
LARGE1, LGR6, LGSN, LILRA4, LMNA, LMO4, LOC93432, LRRFIP2, LSM2, LSM3, LSM6, LYRM2, MAD1L1, MAN1A1, MAN2B2, MAP3K7CL, MBD3, MOS, MRPS28, MTMR12, MUSK, MYCBP2, MYO1A, NCAN, NCBP1,
NCBP2, NDUFA10, NDUFB7, NEDD4, NFKBIB, NPTXR, NTF3, NTRK1, NUMBL, NUP54, OIP5, ORAI2, OXSM, PAK1IP1, PARP1, PAXBP1, PCBP1, PCDH15, PDCD1, PDCL3, PDLIM5, PEX3, PI4KA, PI4KAP1, PI4KAP2,
PIGK, PKD2, PLXNC1, PLXND1, PMPCB, PNPT1, POLE, POLE2, POU4F3, POU5F1, POU5F1B, PPP1R10, PPP1R12A, PPP1R12B, PPP2CA, PPP6C, PPRC1, PRDX6, PRKAR2A, PRPF38B, PSMA3, PSMA4, PSMB2, PSMC1, PSMC4,
PSMD11, PSMD12, PSMD4, PSMD7, PTEN, PVR, RAB11FIP3, RAB31, RAB33A, RAPH1, RARS1, RAX2, RBM26, RGS11, RHCE, RHOA, RHOG, RNF138, RNF168, RNF217, RNF34, RPA2, RPH3A, RPL6, RPS11,
RPS15, RPS25, S100A10, S1PR5, SBNO1, SCAP, SCN2A, SCUBE3, SEC24C, SECISBP2L, SEMA3D, SIRPA, SLC10A3, SLC14A2, SLC25A4, SLC35F2, SLC37A2, SLC4A7, SLU7, SMPD1, SNRPG, SON, SPATS2L, SQOR, SRPRA,
SSX8P, ST8SIA1, STON1-GTF2A1L, SUZ12, SYTL2, TAP2, TAS2R42, TCN2, TEC, TENM1, TFB2M, THNSL1, THRAP3, TLE1, TMF1, TP53, TRIM49, TRIM51, TRPV5, TUBB4B, TULP3, TXNDC8, UBL4A, UBR2, UBR5,
UGP2, USPL1, UTP4, VAMP7, VPS28, WDR44, WNT2B, WNT4, WWOX, YWHAQ, ZNF107, ZNF230, ZNF257, ZNF440, ZNF461, ZNF521, ZNF563, ZNF737, ZNF738, ZNF84

Fitness decreased (250):
OR2G3, L3MBTL4, CYBA, HYAL1, TP53BP1, ZNF497, CYP2A6, ARF5, SLITRK4, PLAG1, GABRQ, STRN4, RAP2C, KLF5, SENP8, RPL22, PPP1R3F, HLA-DMB, ACKR3, ANKRD17, KRT3, OR10R2, JOSD1, RDH5, RB1,
MICU2, TMPRSS13, CTSC, NDUFB6, MATR3, HSPA4, MFNG, AIRE, LILRP2, IRAK4, MED19, CNGA1, TDRD9, KRTAP5-2, HOXA13, KRT18, PDCL, TRIM53AP, CAPN11, PC, PLPP2, POLR2B, LPA, PSKH2, AP3M2,
TRPM1, ZNF200, HNRNPH3, MAX, GABRR3, LY75, KRT6C, NPRL2, PM20D1, METRN, MAPK14, MAP3K8, ARNT, GPR15, OSGEP, ZNF208, NAAA, MVD, OR3A2, CDC42, AK8, NUB1, MNAT1, YPEL2, RAB22A,
RRAGC, ROBO3, USP49, PECR, CELSR1, EBAG9, ALX3, FAHD1, TMEM234, FUT8, GUK1, SSTR1, PNLIPRP1, HCN1, TACC3, BAG4, CDS1, ADH1A, SLC5A9, ATP2B1, SRPRB, LPAR4, DLST, NLGN1, UGT2B15,
PHOX2A, OSR1, GPM6B, CDK13, RTP1, IRF2BP2, CAMKV, GLRX2, LMO1, PLXNB1, BCR, PLA2G6, TWF1, LRCH4, UCK1, RAB15, SPTBN4, METTL14, SPTLC1, WDR90, INSM2, MEX3C, CYP2R1, C8G, IKZF4,
KRT6A, PCLO, SEMA6A, ZNF347, TRIM49D2, PSAP, OR1G1, ARHGDIG, KRT6B, NID1, SPOCK1, TGIF2, EHBP1, ADK, ZEB2, STK17A, RABIF, VPS11, SPR, LOC390877, SENP5, SLC9A8, APOH, ULBP1, DHX16,
OR8G5, CBFB, ERP44, TAF1A, TFCP2L1, NRAS, PLPP4, REEP6, PMS2, PHLPP2, CNP, CAPN12, GPA33, RGS1, NTRK3, HOXC8, SLC25A40, NFAT5, PCSK4, FRMPD2B, CIB4, AZIN1, CCT5, KRT4, PLCB4,
RBM15, RASGRP2, TRIM60, OR51V1, MC4R, TBC1D2B, SCN11A, ZNF79, NAPEPLD, PLAGL2, PHLPP1, POP7, GRIK3, NUDT7, CLCA1, MAP7D1, QDPR, PCGF6, MBOAT7, ATP10A, ATP6V1E2, HECW2, LYPLA1, PBX2, TFRC,
TOM1, GJA4, ZNF708, CARM1, EPCAM, IL2RB, GABRB3, ZNF672, TATDN2, EPHA8, TMED6, UBTF, GALNT7, RAPSN, ACKR5, ONECUT1, F2RL1, COG3, ECI2, TRIM23, CLPB, ZNF100, OGFOD1, CYP26A1, POP5,
GPR19, BIRC5, SHC4, MAPKBP1, PTCH1, GPR143, UGT2B17, H1-9P, ADAM12, C14orf39, MTNR1B, CPA4, DCST1, RYK, SPINK1, CYP2B6, S100B, AKR7A2P1, CYLD, PADI3, CETP, NEIL2, ZNF560, TRIM48, EBF1
